Organism: Homo sapiens
Source: GenCC gene-disease validity submissions

Genes (1):
- ACTC1 (actin alpha cardiac muscle 1): strong (autosomal dominant, Labcorp Genetics (formerly Invitae)) PMID:17947298 PMID:24461919; strong (autosomal dominant, PanelApp Australia) PMID:9563954 PMID:14605248

Disease: atrial septal defect 5
Identifier: MONDO:0013011
